AIG1
Homo sapiens, miEAA, miRTarBase mature

microRNAs (14):
hsa-miR-4434 hsa-miR-4802-3p hsa-miR-5703 hsa-miR-4516 hsa-miR-3974 hsa-miR-4293 hsa-miR-6827-3p hsa-miR-218-5p hsa-miR-4786-5p hsa-miR-6849-3p hsa-miR-340-3p hsa-miR-4531 hsa-miR-769-5p hsa-miR-15b-5p
